# HOXA-AS3

Organism: Homo sapiens
Source: Enrichr library lncHUB lncRNA Co-Expression
Set type: genes whose expression correlates most with the named gene across public RNA-seq samples
Resource: https://amp.pharm.mssm.edu/lnchub/

Genes (100):
- ABCB1 (ATP binding cassette subfamily B member 1)
- AKAIN1 (A-kinase anchor inhibitor 1)
- ANKDD1B (ankyrin repeat and death domain containing 1B)
- ATP1B1 (ATPase Na+/K+ transporting subunit beta 1)
- ATP5F1B (ATP synthase F1 subunit beta)
- ATP6V0C (ATPase H+ transporting V0 subunit c)
- BICDL1 (BICD family like cargo adaptor 1)
- BSCL2 (BSCL2 lipid droplet biogenesis associated, seipin)
- BSG (basigin (Ok blood group))
- BSND (barttin CLCNK type accessory subunit beta)
- CCDC181 (coiled-coil domain containing 181)
- CCDC198 (coiled-coil domain containing 198)
- CDH16 (cadherin 16)
- CFAP20 (cilia and flagella associated protein 20)
- CHGA (chromogranin A)
- CHGB (chromogranin B)
- CHRNA3 (cholinergic receptor nicotinic alpha 3 subunit)
- CHRNB4 (cholinergic receptor nicotinic beta 4 subunit)
- CLCN5 (Cl-/H+ antiporter 5)
- CLCNKB (chloride voltage-gated channel Kb)
- COQ9 (coenzyme Q9)
- COX4I1 (cytochrome c oxidase subunit 4I1)
- CREB5 (cAMP responsive element binding protein 5)
- CYS1 (cystin 1)
- DBH (dopamine beta-hydroxylase)
- DDC (dopa decarboxylase)
- DGLUCY (D-glutamate cyclase)
- DLD (dihydrolipoamide dehydrogenase)
- DMTN (dematin actin binding protein)
- DPY19L2 (dpy-19 like 2)
- DRD2 (dopamine receptor D2)
- DUSP15 (dual specificity phosphatase 15)
- EMX1 (empty spiracles homeobox 1)
- EPB41L1 (erythrocyte membrane protein band 4.1 like 1)
- FAM131C (family with sequence similarity 131 member C)
- FHOD3 (formin homology 2 domain containing 3)
- FXYD2 (FXYD domain containing ion transport regulator 2)
- FXYD6-FXYD2 (FXYD6-FXYD2 readthrough)
- GALNT11 (polypeptide N-acetylgalactosaminyltransferase 11)
- HAND2 (heart and neural crest derivatives expressed 2)
- HNF1B (HNF1 homeobox B)
- HNRNPUL2-BSCL2 (HNRNPUL2-BSCL2 readthrough (NMD candidate))
- HOXA10 (homeobox A10)
- HOXA11 (homeobox A11)
- HOXA2 (homeobox A2)
- HOXA3 (homeobox A3)
- HOXA4 (homeobox A4)
- HOXA5 (homeobox A5)
- HOXA6 (homeobox A6)
- HOXA7 (homeobox A7)
- HOXA9 (homeobox A9)
- HOXB3 (homeobox B3)
- HOXB7 (homeobox B7)
- HOXB8 (homeobox B8)
- HOXB9 (homeobox B9)
- HOXC6 (homeobox C6)
- HOXC9 (homeobox C9)
- HOXD10 (homeobox D10)
- HOXD8 (homeobox D8)
- HOXD9 (homeobox D9)
- HSD11B2 (hydroxysteroid 11-beta dehydrogenase 2)
- IMPA2 (inositol monophosphatase 2)
- ISCU (iron-sulfur cluster assembly enzyme)
- KCP (kielin cysteine rich BMP regulator)
- KLHL13 (kelch like family member 13)
- MAB21L1 (mab-21 like 1)
- MAP3K15 (mitogen-activated protein kinase kinase kinase 15)
- NT5DC2 (5'-nucleotidase domain containing 2)
- OGDH (oxoglutarate dehydrogenase)
- OGDHL (oxoglutarate dehydrogenase L)
- PAQR5 (progestin and adipoQ receptor family member 5)
- PARD6A (par-6 family cell polarity regulator alpha)
- PAX2 (paired box 2)
- PCYOX1L (prenylcysteine oxidase 1 like)
- PGAP4 (post-GPI attachment to proteins GalNAc transferase 4)
- PHOX2A (paired like homeobox 2A)
- PHOX2B (paired like homeobox 2B)
- PLCXD3 (phosphatidylinositol specific phospholipase C X domain containing 3)
- POU3F3 (POU class 3 homeobox 3)
- PPIP5K1 (diphosphoinositol pentakisphosphate kinase 1)
- PRKAB1 (protein kinase AMP-activated non-catalytic subunit beta 1)
- PSKH1 (protein serine kinase H1)
- PTGER3 (prostaglandin E receptor 3)
- RIMBP2 (RIMS binding protein 2)
- SCG2 (secretogranin II)
- SCIN (scinderin)
- SEZ6L2 (seizure related 6 homolog like 2)
- SKAP2 (src kinase associated phosphoprotein 2)
- SLC25A3 (solute carrier family 25 member 3)
- SLC2A11 (solute carrier family 2 member 11)
- SLC39A13 (solute carrier family 39 member 13)
- SLC43A2 (solute carrier family 43 member 2)
- SLC44A3 (solute carrier family 44 member 3)
- SUSD1 (sushi domain containing 1)
- TH (tyrosine hydroxylase)
- TMEM130 (transmembrane protein 130)
- TMEM51 (transmembrane protein 51)
- TMEM72 (transmembrane protein 72)
- TMX4 (thioredoxin related transmembrane protein 4)
- URGCP (upregulator of cell proliferation)
